# TYW3

Organism: Homo sapiens
Source: miEAA, NPInter precursor

microRNAs (4):
hsa-mir-206, hsa-mir-194-2, hsa-mir-6838, hsa-mir-421
